microRNA set: GO0032091 negative regulation of protein binding
Species: Homo sapiens
Database: miEAA, miRWalk GO mature

microRNAs (68):
- hsa-let-7a-5p
- hsa-let-7b-5p
- hsa-let-7c
- hsa-let-7c-5p
- hsa-let-7e-5p
- hsa-let-7f-5p
- hsa-let-7g-5p
- hsa-miR-1-3p
- hsa-miR-103a-3p
- hsa-miR-10a-5p
- hsa-miR-122-5p
- hsa-miR-124-3p
- hsa-miR-125a-5p
- hsa-miR-125b-5p
- hsa-miR-135a-5p
- hsa-miR-137-3p
- hsa-miR-140-3p
- hsa-miR-145-5p
- hsa-miR-146a-5p
- hsa-miR-148b-3p
- hsa-miR-155-5p
- hsa-miR-16-5p
- hsa-miR-17-5p
- hsa-miR-192-5p
- hsa-miR-193b-3p
- hsa-miR-199a-5p
- hsa-miR-20a-5p
- hsa-miR-21-5p
- hsa-miR-214-3p
- hsa-miR-215-5p
- hsa-miR-222-3p
- hsa-miR-23b-3p
- hsa-miR-24-3p
- hsa-miR-26a-5p
- hsa-miR-26b-5p
- hsa-miR-296-5p
- hsa-miR-29b-3p
- hsa-miR-29c-3p
- hsa-miR-30a-5p
- hsa-miR-320a-3p
- hsa-miR-320b
- hsa-miR-328-3p
- hsa-miR-335-5p
- hsa-miR-33a-5p
- hsa-miR-34a-5p
- hsa-miR-34b-3p
- hsa-miR-34b-5p
- hsa-miR-34c-5p
- hsa-miR-365a-3p
- hsa-miR-375-3p
- hsa-miR-378a-3p
- hsa-miR-421
- hsa-miR-423-5p
- hsa-miR-425-5p
- hsa-miR-429
- hsa-miR-449c-5p
- hsa-miR-451a
- hsa-miR-484
- hsa-miR-500a-5p
- hsa-miR-504-5p
- hsa-miR-615-3p
- hsa-miR-7-5p
- hsa-miR-744-5p
- hsa-miR-877-3p
- hsa-miR-877-5p
- hsa-miR-92a-3p
- hsa-miR-92b-3p
- hsa-miR-98-5p
